Compound: Kinome_253
Species: Homo sapiens
Database: DSigDB
Evidence: kinase inhibitor profiling, Roche panel

Targets (1):
- CDC7 (cell division cycle 7): Ki 7.94328 nM
